ATF1-ATF4 transcription factor complex
Canis lupus familiaris, Gene Ontology annotations

Transcription factor complex consisting of ATF1 and ATF4 subunits that is capable of binding to cAMP response element (CRE) (consensus: 5'-GTGACGT[AC][AG]-3') of the GRP78 (HSPA5) promoter. Involved in the ER stress response pathway.

Identifier: GO:1990590
Parent terms: is a RNA polymerase II transcription regulator complex
Aspect: cellular component
Evidence codes: IBA biological aspect of ancestor; IEA electronic annotation

Genes annotated directly (2):
- ATF1 (activating transcription factor 1): part of, IEA
- ATF4 (activating transcription factor 4): part of, IBA; IEA
